Set: Loose body in joint
Species: Homo sapiens
Database: Enrichr library PheWeb 2019
Set type: genes mapped to variants associated with a trait
Resource: http://pheweb.sph.umich.edu/

Genes (16):
- RIPOR3 (RIPOR family member 3)
- B4GALT5 (beta-1,4-galactosyltransferase 5)
- CTNNA2 (catenin alpha 2)
- MROH7-TTC4 (MROH7-TTC4 readthrough (NMD candidate))
- CHL1 (cell adhesion molecule L1 like)
- SH3PXD2B (SH3 and PX domains 2B)
- PSEN2 (presenilin 2)
- PEX39 (peroxisomal biogenesis factor 39)
- CD14 (CD14 molecule)
- LDLRAD4 (low density lipoprotein receptor class A domain containing 4)
- COQ8A (coenzyme Q8A)
- MROH7 (maestro heat like repeat family member 7)
- ACOT11 (acyl-CoA thioesterase 11)
- CMIP (c-Maf inducing protein)
- TTC4 (tetratricopeptide repeat domain 4)
- PPP2R2A (protein phosphatase 2 regulatory subunit Balpha)
